Organism: Caenorhabditis elegans
Source: WormEnrichr library GO Biological Process 2018
Set type: genes annotated to a Gene Ontology biological process

Genes (11):
crn-5, dis-3, disl-2, exos-2, exos-3, exos-4.1, exos-4.2, exos-7, exos-8, exos-9, xrn-2

Gene list: ncRNA catabolic process (GO:0034661)
